Organism: Mus musculus
Source: Gene Ontology annotations
Aspect: molecular function
Evidence codes: IBA biological aspect of ancestor; IDA direct assay; IEA electronic annotation; ISO sequence orthology; ISS sequence or structural similarity

Genes annotated directly (7):
- Adcy8 (adenylate cyclase 8): enables, ISS; ISO
- Foxo1 (forkhead box O1): enables, IDA PMID:22417654
- Smg7 (SMG7 nonsense mediated mRNA decay factor): enables, ISS; ISO
- Ankle2 (ankyrin repeat and LEM domain containing 2): enables, ISS; IBA; ISO
- Ensa (endosulfine alpha): enables, ISS
- Mastl (microtubule associated serine/threonine kinase-like): enables, ISS
- Bcl2 (B cell leukemia/lymphoma 2): enables, IDA (occurs in brain) PMID:16717086

Genes annotated directly: enables, ISO (16):
- Adrb2 (adrenergic receptor, beta 2)
- Akap6 (A kinase anchor protein 6)
- Akt1 (Akt serine/threonine kinase 1)
- Bod1 (biorientation of chromosomes in cell division 1)
- Cacna1b (calcium channel, voltage-dependent, N type, alpha 1B subunit)
- Cacna1c (calcium channel, voltage-dependent, L type, alpha 1C subunit)
- Cpd (carboxypeptidase D)
- Eif4ebp1 (eukaryotic translation initiation factor 4E binding protein 1)
- Hmgcr (3-hydroxy-3-methylglutaryl-Coenzyme A reductase)
- Mapt (microtubule-associated protein tau)
- Ppp2ca
- Rps6kb1 (ribosomal protein S6 kinase B1)
- Shc1 (src homology 2 domain-containing transforming protein C1)
- Stat1 (signal transducer and activator of transcription 1)
- Strn3 (striatin, calmodulin binding protein 3)
- Vim (vimentin)

Genes annotated directly: enables, ISS; IEA; ISO (5):
Arpp19 Mfhas1 Ppme1 Ptpa Smg5

Genes annotated directly: enables, IEA; ISO (7):
Gna12, Strn4, Strn, Pabir1, Sphk1, Trp53, Dab2ip

Genes annotated directly: enables, ISO; IEA (6):
Cttnbp2nl, Ppp2r2a, Grin3a, Ptpn1, Igbp1, Slc6a3

GO term: protein phosphatase 2A binding
Binding to protein phosphatase 2A.
Identifier: GO:0051721
Parent terms: is a protein phosphatase binding
